# GOBP_NEGATIVE_REGULATION_OF_T_CELL_MEDIATED_IMMUNE_RESPONSE_TO_TUMOR_CELL

Organism: Homo sapiens
Source: MSigDB 2026.2.Hs, GO biological process

negative regulation of T cell mediated immune response to tumor cell

Members (8):
- AHR (aryl hydrocarbon receptor)
- CD274 (CD274 molecule)
- IL4I1 (interleukin 4 induced 1)
- LAG3 (lymphocyte activating 3)
- MAPK3 (mitogen-activated protein kinase 3)
- PDCD1 (programmed cell death 1)
- UFL1 (UFM1 specific ligase 1)
- USP5 (ubiquitin specific peptidase 5)

Exact source: GO:0002841
